GO term: quinone binding
Species: Sus scrofa
Database: Gene Ontology annotations
Description: Binding to a quinone, any member of a class of diketones derivable from aromatic compounds by conversion of two CH groups into CO groups with any necessary rearrangement of double bonds.
Identifier: GO:0048038
Parent terms: is a small molecule binding
Child terms with annotated genes: ubiquinone binding (7)
Aspect: molecular function
Evidence codes: IBA biological aspect of ancestor; IEA electronic annotation

Genes annotated directly (2):
- CBR4 (carbonyl reductase 4): enables, IBA
- HSD17B8 (hydroxysteroid 17-beta dehydrogenase 8): enables, IBA

Genes annotated directly: enables, IEA (5):
LOC100520329, AOC1, AOC2, NDUFS2, LOC110256000

Further genes annotated to more specific terms (7):
A0A8W4FNI8, ND4, SDHD, COQ10B, ETFDH, SDHB, COQ10A
